# proline dipeptidase activity

Organism: Rattus norvegicus
Source: Gene Ontology annotations
Aspect: molecular function
Evidence codes: IEA electronic annotation; ISO sequence orthology; ISS sequence or structural similarity

Catalysis of the reaction: H2O + a dipeptide with proline at the C-terminal = L-proline + a standard alpha amino acid.

Genes annotated directly (2):
- AABR07002969.1: enables, IEA
- Pepd (peptidase D): enables, IEA; ISS; ISO

Identifier: GO:0102009
Parent terms: is a dipeptidase activity
